# hydroxymethylpyrimidine kinase activity

Organism: Aspergillus nidulans FGSC A4
Source: Gene Ontology annotations
Aspect: molecular function
Evidence codes: IBA biological aspect of ancestor

Catalysis of the reaction: 4-amino-5-hydroxymethyl-2-methylpyrimidine + ATP = 4-amino-2-methyl-5-phosphomethylpyrimidine + ADP + 2 H+.

Genes annotated directly (1):
- ANIA_10762 (DNA-directed DNA polymerase alpha catalytic subunit POL1): enables, IBA

Identifier: GO:0008902
Parent terms: is a kinase activity; is a phosphotransferase activity, alcohol group as acceptor
